# MP_DECREASED_NEURON_APOPTOSIS

Organism: Mus musculus
Source: MSigDB 2026.2.Mm, Mammalian Phenotype Ontology

decrease in the number of neurons undergoing programmed cell death

Members (70):
Mir326, Ccl2, Grin1, Plg, Ppp1r9b, Snca, Map3k12, Parp1, Ndrg2, Panx1, Trpc5, Trp53, Ptgs2, Casp9, Dffa, Casp6, Maged1, Rapgef3, Srr, Hipk2, Tnfrsf1b, Mapt, Mapk8ip1, Fas, Ntf5,
Tnfrsf1a, Nos1, Mutyh, Fmc1, Stat1, Surf1, Nox4, Tlr2, Faf1, Bag6, Ube2k, Sarm1, Rasd1, Fgf8, Hrk, Ngfr, Tgfb3, Mmp9, Casp12, Unc5a, Hif1a, Pla2g4a, Tmem175, Mapk10, Ucp2,
Spp1, Apaf1, Bax, Tlr4, Fasl, Gpr37, Dapk1, Stim2, Sncg, Egln3, Aifm1, Ddit3, Jun, Ret, Maob, H2bc21, Casp3, Grm2, Perp, Slc6a3

Exact source: MP:0003204
